Organism: Rattus norvegicus
Source: Rat Genome Database disease ontology annotations
Evidence codes: ISO sequence orthology

Genes annotated directly (1):
- Atm (ATM serine/threonine kinase): ameliorates, ISO PMID:25692705

Further genes annotated to more specific terms (7):
Camk2n1, Cd274, Ehmt2, Ncam1, Nefh, Ripk3, Stat2

Disease: Rhabdoviridae Infections
Virus diseases caused by RHABDOVIRIDAE. Important infections include RABIES; EPHEMERAL FEVER; and vesicular stomatitis.
Identifier: DOID:9008603
Synonyms: Rhabdoviridae Infection
Parent terms: is a Mononegavirales Infections
Child terms with annotated genes: rabies (4); Vesicular Stomatitis (3)
